# metabolite repair

Organism: Canis lupus familiaris
Source: Gene Ontology annotations
Aspect: biological process
Evidence codes: IBA biological aspect of ancestor; IEA electronic annotation

A cellular process that, through single- or multi-step enzymatic reactions, repairs useless or toxic endogenous compounds, formed as by-products of primary metabolism, by converting them into useful metabolites.

Genes annotated directly (1):
- NAXD (NAD(P)HX dehydratase): involved in, IBA; IEA

Further genes annotated to more specific terms (4):
- ADK (adenosine kinase)
- MAPDA (N6-Methyl-AMP deaminase)
- PGP (phosphoglycolate phosphatase)
- SUCLG1 (succinate-CoA ligase GDP/ADP-forming subunit alpha)

Identifier: GO:0110051
Parent terms: is a metabolic process
Child terms with annotated genes: toxic metabolite repair (4)
